Free fatty acids regulate insulin secretion
Rattus norvegicus, Reactome, Enrichment Map gene sets

Identifier: 10185465
Note: members projected from human orthologs

Genes (11):
- Acsl3 (acyl-CoA synthetase long-chain family member 3)
- Acsl4 (acyl-CoA synthetase long-chain family member 4)
- Cd36 (CD36 molecule)
- Ffar1 (free fatty acid receptor 1)
- Gna11 (G protein subunit alpha 11)
- Gna14 (G protein subunit alpha 14)
- Gna15 (G protein subunit alpha 15)
- Gnaq (G protein subunit alpha q)
- Plcb1 (phospholipase C beta 1)
- Plcb2 (phospholipase C, beta 2)
- Plcb3 (phospholipase C beta 3)
